Organism: Xenopus tropicalis
Source: Alliance of Genome Resources disease annotations
Evidence codes: IEA electronic annotation

Associated genes (32):
- cdk5 (cyclin-dependent kinase 5): implicated via orthology, IEA based on PHO85 (Sce), cdk-5 (Cel)
- tuba1l (tubulin alpha 1 like): implicated via orthology, IEA based on TUB1 (Sce), TUB3 (Sce)
- tuba5 (tubulin alpha 5): implicated via orthology, IEA based on TUB1 (Sce), TUB3 (Sce)
- pafah1b1 (platelet activating factor acetylhydrolase 1b regulatory subunit 1): implicated via orthology, IEA based on PAFAH1B1 (Hsa); IEA based on PAC1 (Sce), Pafah1b1 (Mmu), lis-1 (Cel)
- arx (aristaless related homeobox): implicated via orthology, IEA based on Arx (Mmu)
- tuba1c (tubulin alpha 1c): implicated via orthology, IEA based on TUB1 (Sce), TUB3 (Sce)
- nos3 (nitric oxide synthase 3): implicated via orthology, IEA based on Nos (Dme)
- cdk18 (cyclin-dependent kinase 18): implicated via orthology, IEA based on PHO85 (Sce)
- tuba4a (tubulin alpha 4a): implicated via orthology, IEA based on TUB1 (Sce), TUB3 (Sce)
- tuba1al (tubulin alpha 1a like): implicated via orthology, IEA based on TUB1 (Sce), TUB3 (Sce)
- tuba1cl (tubulin alpha 1c like gene 1): implicated via orthology, IEA based on TUB1 (Sce), TUB3 (Sce), TUBA1A (Hsa), Tuba1a (Mmu)
- tuba8 (tubulin alpha 8): implicated via orthology, IEA based on TUB1 (Sce)
- dcx (doublecortin): implicated via orthology, IEA based on DCX (Hsa), Dcx (Mmu)
- cdk5r2 (cyclin-dependent kinase 5, regulatory subunit 2 (p39)): implicated via orthology, IEA based on cdka-1 (Cel)
- cdk15 (cyclin-dependent kinase 15): implicated via orthology, IEA based on PHO85 (Sce)
- tuba1b (tubulin alpha 1b): implicated via orthology, IEA based on TUB1 (Sce), TUB3 (Sce)
- nudc (nudC nuclear distribution protein): implicated via orthology, IEA based on nud-1 (Cel)
- dync2h1 (dynein, cytoplasmic 2, heavy chain 1): implicated via orthology, IEA based on DYN1 (Sce)
- cdk5r1 (cyclin-dependent kinase 5, regulatory subunit 1 (p35)): implicated via orthology, IEA based on cdka-1 (Cel)
- pomt1 (protein-O-mannosyltransferase 1): implicated via orthology, IEA based on POMT1 (Hsa)
- cdk14 (cyclin-dependent kinase 14): implicated via orthology, IEA based on PHO85 (Sce)
- nde1 (nudE neurodevelopment protein 1): implicated via orthology, IEA based on nud-2 (Cel)
- nos1 (nitric oxide synthase 1): implicated via orthology, IEA based on Nos (Dme)
- tubal3 (tubulin alpha like 3 gene 1): implicated via orthology, IEA based on TUB3 (Sce)
- pomgnt1 (protein O-linked mannose N-acetylglucosaminyltransferase 1 (beta 1,2-)): implicated via orthology, IEA based on POMGNT1 (Hsa)
- wdr75 (WD repeat domain 75): implicated via orthology, IEA based on NAN1 (Sce)
- ndel1 (nudE neurodevelopment protein 1 like 1): implicated via orthology, IEA based on nud-2 (Cel)
- LOC100497157 (tubulin alpha-1A chain): implicated via orthology, IEA based on TUB1 (Sce), TUB3 (Sce), TUBA1A (Hsa), Tuba1a (Mmu)
- pomt2 (protein-O-mannosyltransferase 2): implicated via orthology, IEA based on POMT2 (Hsa)
- nos2 (nitric oxide synthase 2): implicated via orthology, IEA based on Nos (Dme)
- dag1 (dystroglycan 1): implicated via orthology, IEA based on Dag1 (Mmu), Dg (Dme)
- tuba1cl.3 (tubulin alpha 1c like, gene 3): implicated via orthology, IEA based on TUB1 (Sce), TUB3 (Sce), TUBA1A (Hsa), Tuba1a (Mmu)

Further genes annotated to more specific terms (31):
pomgnt2 fktn actg1 cep85l katnb1 rxylt1 lamb1 actb tubgcp2 mnt reln tp73 acta1 hic1 ywhae large1 actc1 crppa dph1 acta4 b4gat1 tmtc3 gmppb col4a1 fkrp
b3galnt2 acta2 MGC75582 macf1 pomk pidd1

Disease: lissencephaly
A congenital nervous system abnormality characterized by the absence of folds in the cerebral cortex and caused_by defective neuronal migration during the 12th to 24th weeks of gestation.
Identifier: DOID:0050453
Synonyms: agyria; broad gyri of cerebrum; ILS; large gyri of cerebrum; lissencephalia; Lissencephalies
Parent terms: is a congenital nervous system abnormality; is a Malformations of Cortical Development, Group II
Child terms with annotated genes: Baraitser-Winter syndrome (7); Miller-Dieker lissencephaly syndrome (5); Norman-Roberts syndrome (1); primary ciliary dyskinesia 47 and lissencephaly (1); autosomal recessive intellectual developmental disorder 75 (1); complex cortical dysplasia with other brain malformations 15 (1); lissencephaly 9 with complex brainstem malformation (1); lissencephaly 10 (1); leukoencephalopathy with variable cortical brain malformations and/or hydrocephalus (1); lissencephaly 7 with cerebellar hypoplasia (4); lissencephaly 3 (10); lissencephaly 8 (1); microlissencephaly (12); lissencephaly 1 (1); X-linked lissencephaly 2 (1); X-linked lissencephaly 1 (1); Cobblestone Lissencephaly (15)
